Kinase: BUB1B (BUB1 mitotic checkpoint serine/threonine kinase B)
Species: Homo sapiens
Database: KEA3, HIPPIE library
Content: binding partners from HIPPIE

Interacting proteins (107):
- EGLN3 (egl-9 family hypoxia inducible factor 3)
- EEF2 (eukaryotic translation elongation factor 2)
- ANAPC1 (anaphase promoting complex subunit 1)
- PSMB5 (proteasome 20S subunit beta 5)
- SGO1 (shugoshin 1)
- BAG2 (BAG cochaperone 2)
- SUMO1 (small ubiquitin like modifier 1)
- CCNA2 (cyclin A2)
- PPP2R5A (protein phosphatase 2 regulatory subunit B'alpha)
- COMMD4 (COMM domain containing 4)
- SNW1 (SNW domain containing 1)
- SOCS2 (suppressor of cytokine signaling 2)
- BUB1 (BUB1 mitotic checkpoint serine/threonine kinase)
- HSPA8 (heat shock protein family A (Hsp70) member 8)
- AURKA (aurora kinase A)
- UBE2C (ubiquitin conjugating enzyme E2 C)
- TCERG1 (transcription elongation regulator 1)
- PSMA3 (proteasome 20S subunit alpha 3)
- PNMA2 (PNMA family member 2)
- BUB3 (BUB3 mitotic checkpoint protein)
- RRM2 (ribonucleotide reductase regulatory subunit M2)
- ANAPC11 (anaphase promoting complex subunit 11)
- PARP1 (poly(ADP-ribose) polymerase 1)
- PLK1 (polo like kinase 1)
- HDAC5 (histone deacetylase 5)
- PSMA4 (proteasome 20S subunit alpha 4)
- UGP2 (UDP-glucose pyrophosphorylase 2)
- PRKCSH (PRKCSH beta subunit of glucosidase II)
- BRCA2 (BRCA2 DNA repair associated)
- NUF2 (NUF2 component of NDC80 kinetochore complex)
- RPL39 (ribosomal protein L39)
- AP2B1 (adaptor related protein complex 2 subunit beta 1)
- TP73 (tumor protein p73)
- ANAPC4 (anaphase promoting complex subunit 4)
- NEK2 (NIMA related kinase 2)
- CERK (ceramide kinase)
- PLK3 (polo like kinase 3)
- FZR1 (fizzy and cell division cycle 20 related 1)
- KAT2A (lysine acetyltransferase 2A)
- XPO1 (exportin 1)
- ANAPC16 (anaphase promoting complex subunit 16)
- HDAC2 (histone deacetylase 2)
- ZW10 (zw10 kinetochore protein)
- CENPE (centromere protein E)
- PARP12 (poly(ADP-ribose) polymerase family member 12)
- PTTG1 (PTTG1 regulator of sister chromatid separation, securin)
- HSPB1 (heat shock protein family B (small) member 1)
- AP3B1 (adaptor related protein complex 3 subunit beta 1)
- HDAC4 (histone deacetylase 4)
- MCM2 (minichromosome maintenance complex component 2)
- MXI1 (MAX interactor 1, dimerization protein)
- FBXO7 (F-box protein 7)
- CDC5L (cell division cycle 5 like)
- AP1B1 (adaptor related protein complex 1 subunit beta 1)
- NSL1 (NSL1 component of MIS12 kinetochore complex)
- PPP1CC (protein phosphatase 1 catalytic subunit gamma)
- TRIP13 (thyroid hormone receptor interactor 13)
- CDC26 (cell division cycle 26)
- MDM2 (MDM2 proto-oncogene)
- ANAPC2 (anaphase promoting complex subunit 2)
- RAE1 (ribonucleic acid export 1)
- TYW3 (tRNA-yW synthesizing protein 3 homolog)
- TRIM33 (tripartite motif containing 33)
- DAXX (death domain associated protein)
- DNMBP (dynamin binding protein)
- ANAPC10 (anaphase promoting complex subunit 10)
- PMF1 (polyamine modulated factor 1)
- APC (APC regulator of Wnt signaling pathway)
- CDC23 (cell division cycle 23)
- PELI1 (pellino E3 ubiquitin protein ligase 1)
- BUB1B (BUB1 mitotic checkpoint serine/threonine kinase B)
- TAOK1 (TAO kinase 1)
- NDC80 (NDC80 kinetochore complex component)
- AP4B1 (adaptor related protein complex 4 subunit beta 1)
- GANAB (glucosidase II alpha subunit)
- KNL1 (kinetochore scaffold 1)
- BTRC (beta-transducin repeat containing E3 ubiquitin protein ligase)
- MKI67 (marker of proliferation Ki-67)
- PSMD6 (proteasome 26S subunit, non-ATPase 6)
- PSMA6 (proteasome 20S subunit alpha 6)
- CDC16 (cell division cycle 16)
- CDC27 (cell division cycle 27)
- MAD2L1BP (MAD2L1 binding protein)
- PPP4R3A (protein phosphatase 4 regulatory subunit 3A)
- HDAC1 (histone deacetylase 1)
- CCT2 (chaperonin containing TCP1 subunit 2)
- AJUBA (ajuba LIM protein)
- MAP3K4 (mitogen-activated protein kinase kinase kinase 4)
- DSN1 (DSN1 component of MIS12 kinetochore complex)
- HDAC3 (histone deacetylase 3)
- UBR5 (ubiquitin protein ligase E3 component n-recognin 5)
- ANAPC7 (anaphase promoting complex subunit 7)
- SNCG (synuclein gamma)
- CD14 (CD14 molecule)
- MED4 (mediator complex subunit 4)
- MIS12 (MIS12 kinetochore complex component)
- EP300 (EP300 lysine acetyltransferase)
- MAD2L1 (mitotic arrest deficient 2 like 1)
- AURKB (aurora kinase B)
- C1QBP (complement C1q binding protein)
- ZWINT (ZW10 interacting kinetochore protein)
- KAT2B (lysine acetyltransferase 2B)
- HSPH1 (heat shock protein family H (Hsp110) member 1)
- CDC20 (cell division cycle 20)
- ANAPC5 (anaphase promoting complex subunit 5)
- CHEK1 (checkpoint kinase 1)
- TP53 (tumor protein p53)
